GO term: general transcription initiation factor activity
Species: Aspergillus nidulans FGSC A4
Database: Gene Ontology annotations
Description: A molecular function required for core promoter activity that mediates the assembly of the RNA polymerase holoenzyme at promoter DNA to form the pre-initiation complex (PIC). General transcription factors (GTFs) bind to and open promoter DNA, initiate RNA synthesis and stimulate the escape of the polymerase from the promoter. Not all subunits of the general transcription factor are necessarily present at all promoters to initiate transcription. GTFs act at each promoter, although the exact subunit composition at individual promoters may vary.
Identifier: GO:0140223
Synonyms: basal transcription factor activity; general transcription factor activity; GTF activity
Parent terms: is a molecular_function
Child terms with annotated genes: RNA polymerase III general transcription initiation factor activity (6); RNA polymerase I general transcription initiation factor activity (4); RNA polymerase II general transcription initiation factor activity (17)
Aspect: molecular function
Evidence codes: IEA electronic annotation

Genes annotated directly (1):
- nctB (negative cofactor 2 transcription regulator complex subunit NCB2): enables, IEA

Further genes annotated to more specific terms (26):
ANIA_01494 ANIA_00083 ANIA_01538 ANIA_04949 ANIA_04283 toa2 ANIA_00407 ANIA_05498 ANIA_03116 ANIA_00138 ANIA_06706 ANIA_07997 ANIA_06575 ANIA_08232 ANIA_07342 ANIA_01842 ANIA_07015 ANIA_03907 tbpA kin28 ANIA_07559 ANIA_00312 ANIA_05921 ANIA_04928 ANIA_11056
nctA
